# SH3BGRL2

Organism: Homo sapiens
Source: miEAA, miRTarBase mature

microRNAs (1):
- hsa-miR-195-5p
